# DNA nuclease activity (GO:0004536)

Organism: Mus musculus
Source: miEAA, GO Annotations indirect mature

microRNAs (7):
mmu-miR-298-5p mmu-miR-324-3p mmu-miR-329-3p mmu-miR-362-3p mmu-miR-546 mmu-miR-672-5p mmu-miR-709
